Organism: Homo sapiens
Source: Harmonizome dataset GO Cellular Component Annotations 2025
Set type: cellular component
Association: gene-cellular component associations from curated gene annotations
Measurement: association by literature curation

Genes (1311):
AATF ABCB8 ABCC4 ABHD14B ABHD4 ABHD5 ABL1 ABT1 ABTB1 ACADVL ACSL3 ACSL4 ACSL5 ACTG1 ACTN2 ACTR6 ADAD1 ADAD2 ADAM8 ADAR ADARB1 ADARB2 ADD1 ADD2 ADD3
ADIG AEN AFG2A AFG2B AGPAT5 AIFM2 AIRIM AK6 AK8 AKAP11 AKAP4 AKAP8 AKAP9 ALDH3B2 ALDOC ALKBH2 ALOX15 ALOX15B ALPK3 AMBRA1 AMOTL2 ANAPC11 ANAPC5 ANAPC7 ANG
ANK1 ANKFN1 ANKRD53 ANP32B ANXA11 ANXA2 AOPEP APEX1 APTX ARAP1 ARFGEF1 ARFIP2 ARHGDIA ARHGDIB ARHGEF2 ARID5A ARL14EP ARL2 ARL4A ARTN ASAP1 ATF3 ATF6B ATM ATP8B2
ATXN1 ATXN1L ATXN3 AUP1 AURKA AURKB AURKC AXIN1 BASP1 BATF3 BAZ1B BAZ2A BCAP31 BCKDHB BCL2L10 BCL6 BEND3 BFSP2 BICD1 BIN1 BIN2 BLM BMAL2 BMS1 BNC1
BNIP2 BOP1 BRCA1 BRD4 BRIX1 BRME1 BRWD1 BSCL2 BUB1B BUD23 BYSL C14orf39 C15orf62 C18orf32 C1D C1orf146 C2CD4A C6orf89 CALD1 CALR CAMKMT CAPN3 CAPRIN1 CAPZA1 CAPZB
CASK CASP1 CASP2 CASP8 CAV1 CBX1 CBX3 CBX5 CBY1 CCAR2 CCDC110 CCDC137 CCDC146 CCDC66 CCDC78 CCDC86 CCND2 CCNO CCNT1 CCNY CCSAP CCT3 CD180 CD1E CDC14A
CDC14C CDC20 CDC20B CDC27 CDC42BPA CDC42BPB CDC42BPG CDC42EP1 CDC42EP2 CDC42EP3 CDC42EP4 CDC42EP5 CDC6 CDCA2 CDCA5 CDCA7L CDCA8 CDK4 CDK5RAP2 CDK5RAP3 CDK8 CDKN2A CDKN2AIP CDPF1 CDYL
CEBPA CEMIP2 CENPB CENPE CENPF CENPH CENPP CEP152 CEP295 CEP85 CERKL CES1 CFAP276 CFAP58 CHAMP1 CHD3 CHD7 CHKA CHP2 CHRM2 CHRNA3 CIAO2B CIAPIN1 CIDEA CIDEB
CIDEC CIMAP1A CIMAP1B CIMAP1C CIMAP1D CIP2A CIPC CKAP2 CKAP4 CKAP5 CLDN11 CLN6 CLOCK CLSTN3 CLTC CLTCL1 CLU CMPK1 CNKSR3 CNN1 CNN2 CNOT7 CNTD1 COG7 COIL
COX10 COX7A2L CPNE3 CPT2 CR1 CRADD CSNK1A1 CSNK1D CSPP1 CSTB CTCF CTCFL CTDNEP1 CTDP1 CTTN CUTC CYB561A3 CYB5R3 CYLD DAPK3 DBN1 DBNL DCAF13 DCTN1 DCTN3
DCUN1D5 DCX DDB1 DDRGK1 DDX11 DDX18 DDX20 DDX23 DDX24 DDX27 DDX28 DDX47 DDX5 DDX50 DDX53 DDX54 DDX55 DDX56 DEDD DEDD2 DEK DEUP1 DFFB DGAT2 DGKQ
DHRS3 DHRSX DHX33 DHX37 DHX9 DIAPH2 DIMT1 DIS3 DKC1 DNAAF2 DNAAF5 DNAI1 DNAJB9 DNAJC2 DNAJC21 DNAJC5 DNMBP DNTTIP1 DNTTIP2 DOCK4 DSN1 DTL DUX4 DYNC2I2 DYNLL1
DYNLL2 DYNLT4 DYRK1A DYRK1B DYRK2 DYRK3 DYRK4 E2F5 E2F8 EBNA1BP2 EDA EDF1 EEF1A1 EEF1AKMT3 EEF1E1 EHD1 EID3 EIF2AK2 EIF3A EIF4A3 EIF4EBP2 EIF4G1 EIF4G3 ELL3 ELP3
EMD EMG1 EML3 EMX1 EN2 ENDOV EPB41 EPB41L1 EPB41L2 EPB41L3 EPB41L4A EPB41L4B EPB41L5 EPB42 EPC1 EPPK1 ERC1 ERCC2 ERCC6 ERGIC2 ERI1 ESCO1 ESCO2 ETV4 ETV6
EWSR1 EXOSC1 EXOSC10 EXOSC2 EXOSC3 EXOSC4 EXOSC5 EXOSC6 EXOSC7 EXOSC8 EXOSC9 EZH2 FAAH2 FAAP20 FABP4 FAF2 FAM193B FAM32A FAM9B FANCD2 FANCE FBL FBLL1 FBXL22 FBXO11
FBXO25 FBXO5 FBXW7 FCF1 FEN1 FERMT3 FGF18 FGR FHOD1 FIG4 FILIP1 FIRRM FLII FLNA FMN2 FMNL3 FMR1 FOXI1 FRG1 FRMD3 FRMD5 FSAF1 FSCN1 FSCN3 FTSJ3
FUS FXR1 FYTTD1 G0S2 GABRG3 GAPDH GCFC2 GCN1 GEMIN2 GEMIN4 GET3 GET4 GIMAP2 GIMAP7 GJB4 GLE1 GLI2 GLI3 GNAI1 GNAI3 GNL2 GNL3 GNL3L GOLGA3 GON7
GORAB GPATCH4 GPER1 GPRC5A GPRC5B GRWD1 GSN GTF2B GTF2H5 GTF3C1 GTPBP4 GYS2 GZF1 H1-10 H1-5 H1-8 HABP4 HAP1 HASPIN HAUS7 HDHD3 HEATR1 HEPACAM2 HID1 HILPDA
HINFP HINT1 HIP1 HIRIP3 HJURP HMGB2 HMMR HNRNPR HOMEZ HORMAD1 HORMAD2 HOXA13 HOXD9 HP1BP3 HRNR HSD17B11 HSD17B13 HSD3B1 HSD3B2 HSD3B7 HSF2BP HSPA14 HSPB1 HTD2 HTRA2
IDH3G IER5 IFI16 IFI35 IFT88 IGF1R IGF2BP2 IKBIP ILF2 ILF3 IMP4 INCENP INKA2 INO80B INO80E INTS4 INTS7 IPPK IRAK1 IRGC ISG20 ITGB1BP1 ITGB4 ITPKA ITPKB
JMJD6 JTB JUP KANK1 KANK3 KANK4 KAT5 KAT6A KAT7 KAT8 KATNA1 KATNAL1 KATNAL2 KATNB1 KATNBL1 KDM7A KIAA0319L KIF11 KIF16B KIF18B KIF20A KIF20B KIF23 KIF2A KIF2B
KIF2C KIF9 KLF6 KLHL41 KLHL7 KLLN KMT5B KRI1 KRR1 KRT1 KRT10 KRT12 KRT13 KRT14 KRT15 KRT16 KRT17 KRT18 KRT19 KRT20 KRT23 KRT24 KRT25 KRT26 KRT27
KRT28 KRT31 KRT32 KRT33A KRT33B KRT34 KRT35 KRT37 KRT38 KRT39 KRT40 KRT77 KRT9 L3MBTL1 L3MBTL3 LARP4B LAS1L LCA5 LDAF1 LDAH LDB2 LDB3 LDOC1 LETMD1 LIAT1
LIN28A LIN28B LIPE LLGL1 LLPH LMBR1 LMOD1 LMOD2 LMOD3 LOC100653049 LONP1 LPCAT1 LPCAT2 LPXN LRPPRC LRRC10 LRRFIP1 LRWD1 LSM6 LYAR MACF1 MACROD2 MACROH2A1 MAD1L1 MAD2L1BP
MAD2L2 MAEA MAGED2 MAK16 MAP1S MAP7D1 MAPK1 MAPK3 MAPKBP1 MAPRE1 MARK1 MARS1 MBD4 MBD5 MBD6 MBIP MCF2 MCIDAS MCM10 MCM3 MCM7 MCRS1 MDC1 MDFIC MDM2
MDN1 MEAF6 MEAK7 MED27 MEI4 METTL1 METTL18 METTL22 METTL5 MFHAS1 MIF4GD MKI67 MKS1 MLH1 MMS19 MNDA MNX1 MOB2 MORF4L2 MPHOSPH10 MPHOSPH6 MPHOSPH8 MPP2 MPZL2 MRM2
MRPL13 MRPL40 MRPS15 MRPS27 MRPS31 MRPS34 MRPS7 MRPS9 MRTO4 MSH4 MSN MTCL1 MTUS1 MTX2 MVP MXI1 MYBBP1A MYC MYCL MYCN MYG1 MYL2 MYO10 MYO1E MYSM1
MZT1 MZT2A MZT2B N4BP1 NAA10 NAA50 NACC2 NANOG NANOS1 NAT10 NCAPG NCK1 NCOA3 NEDD9 NEFH NEK11 NF2 NFX1 NGDN NIFK NIN NIP7 NKRF NLE1 NLRP1
NLRP2B NLRP5 NMD3 NOAZFP NOC2L NOC3L NOC4L NOD2 NOL10 NOL11 NOL12 NOL3 NOL6 NOL7 NOL8 NOL9 NOLC1 NOM1 NOP14 NOP16 NOP2 NOP53 NOP56 NOP58 NOP9
NOVA1 NOX4 NPM1 NPM2 NPM3 NR0B1 NRDE2 NRIP1 NRXN1 NSD2 NSDHL NSF NSUN2 NSUN5 NUB1 NUCKS1 NUDC NUDT16 NUFIP1 NUFIP2 NUMA1 NUP153 NUSAP1 NVL NWD1
OARD1 OAS1 OASL OR6C6 ORC4 OSBP OSBPL2 P3H4 P4HB PA2G4 PAFAH1B2 PAK1IP1 PANO1 PARN PARP1 PARP10 PARP2 PARP3 PARVG PAX9 PCDH1 PCLO PDCD11 PDHA1 PDHA2
PDK3 PDLIM1 PDLIM4 PDS5A PDS5B PECAM1 PELP1 PES1 PHF2 PHF6 PHF8 PHLDA1 PHLDB2 PIDD1 PIH1D1 PIK3CB PIMREG PIN4 PINK1 PINX1 PISD PKMYT1 PKP4 PLA2G4C PLEC
PLEKHM1 PLEKHN1 PLIN1 PLIN2 PLIN3 PLIN4 PLIN5 PLK1 PLK3 PLK4 PLSCR1 PM20D1 PMEPA1 PML PNKP PNMA1 PNO1 PNPLA1 PNPLA2 PNPLA3 PNPLA4 PNPLA5 PODXL POLA1 POLGARF
POLN POLR1A POLR1B POLR1E POLR1G POLR2A POMT2 POP5 POP7 POTEF POU2F3 PPID PPL PPM1B PPM1D PPM1E PPP1CC PPP1R12A PPP1R7 PRC1 PRDM1 PRDM5 PREPL PRKDC PRKRIP1
PRMT6 PRR19 PSIP1 PSMA6 PSMD10 PSRC1 PTBP1 PTH1R PTK2 PTPN6 PTPRJ PUM3 PWP1 PYCARD PYDC1 PYDC2 PYHIN1 PYM1 RAB18 RAB33B RAB3GAP1 RAB40A RAB40C RAB5C RAB7A
RAB8A RABGEF1 RAC2 RACGAP1 RAD17 RAD21 RAD21L1 RAD51 RAD51AP1 RAN RAP1B RARA RARS1 RASL11A RBBP5 RBIS RBL2 RBM10 RBM15B RBM19 RBM28 RBM34 RBM4 RBM7 RBMX2
RBMY1B RBMY1D RBMY1E RBMY1F RBP1 RBPJ RCAN2 RCC1 RCL1 RDH10 RDM1 REC114 RECQL RECQL4 RECQL5 RELA RELT REPIN1 RETREG1 REXO2 REXO4 REXO5 RGCC RGS12 RGS14
RHNO1 RHOBTB1 RHOBTB2 RHOF RHOG RIOX1 RIOX2 RIPK2 RIPOR2 RMP64 RNASE1 RNF138 RNF169 RNF20 RNF213 ROCK1 ROCK2 RORA RPAP2 RPF1 RPF2 RPL10L RPL11 RPL13A RPL15
RPL18 RPL19 RPL23 RPL23A RPL26 RPL27 RPL3 RPL34 RPL35 RPL36 RPL36A RPL3L RPL4 RPL5 RPL7 RPL7A RPL9 RPP14 RPP38 RPS10 RPS11 RPS13 RPS14 RPS17 RPS18
RPS19 RPS19BP1 RPS2 RPS23 RPS25 RPS26 RPS27 RPS27A RPS28 RPS29 RPS3 RPS3A RPS4X RPS4Y1 RPS5 RPS6 RPS6KA3 RPS6KA6 RPS7 RPS9 RRAD RRBP1 RRN3 RRP12 RRP1B
RRP36 RRP7A RRP8 RRP9 RRS1 RSAD2 RSL1D1 RSL24D1 RUNX3 RXRB S100A12 S100A13 S100A8 S100A9 SAC3D1 SACK1D SALL1 SAP30L SAPCD2 SASS6 SAXO1 SAXO2 SBDS SCAF11 SCCPDH
SCD SCN5A SDAD1 SDCBP SDCBP2 SDHA SDHAF2 SDR16C5 SELENBP1 SELENOO SENP3 SEPTIN12 SEPTIN14 SERP1 SERPINA2 SERPINB13 SET SETD2 SETD7 SETMAR SETSIP SF1 SF3B1 SF3B3 SFR1
SH3PXD2A SH3PXD2B SHLD1 SHLD2 SHLD3 SHOC1 SHQ1 SHROOM2 SHROOM3 SIRT1 SIRT2 SIRT6 SIRT7 SIX1 SLBP SLC29A2 SLC30A5 SLC30A9 SMARCA4 SMARCA5 SMARCB1 SMC1A SMC3 SMG6 SMTN
SMUG1 SNAP25 SNAPC1 SNAPC3 SNAPC5 SNRNP35 SNTG1 SNU13 SNX15 SOX30 SP100 SPART SPATA13 SPATA18 SPATA22 SPATS2L SPC24 SPG11 SPICE1 SPNS1 SPPL2A SPRY2 SPTBN1 SPTY2D1 SQSTM1
SRP19 SRP54 SRP68 SRPK2 SRSF5 SRSF9 STAG2 STAG3 STAT1 STK24 STOM STON2 STPG3 SUB1 SUMO1 SURF2 SURF6 SUV39H1 SUZ12 SYCE1 SYCE2 SYCE3 SYCP1 SYN1 SYNE1
TAF1 TAF13 TAF15 TAF1B TAF1C TAF1D TAF5 TAOK2 TARDBP TBCA TBCC TBL3 TCEA1 TCHH TCIM TCOF1 TEC TENM1 TENT4A TENT4B TERF1 TERT TEX11 TEX12 TFIP11
THAP2 THUMPD3 TMA16 TMEM179B TMEM65 TMOD1 TMOD2 TMOD3 TMOD4 TMT1A TNIK TNPO1 TOP1 TOP2A TOP2B TOPBP1 TOX4 TP53 TP53TG5 TPM1 TPM3 TPM4 TPX2 TRA2A TRAF6
TRAIP TRIM27 TRIM68 TRIP13 TRIP6 TRMT10A TSC1 TSG101 TSPYL1 TSPYL2 TSR1 TTC3 TTF1 TTK TUBA4A TUBB TUBB4B TUBG1 TUBG2 TUBGCP3 TULP3 TUT1 TUT4 TWIST2 TXK
TXN2 UBA2 UBE2G2 UBE2T UBLCP1 UBTF UBXN8 UCHL5 UHRF1 UPF3A UPF3B URB1 URB2 USP14 USP17L24 USP36 UTP11 UTP14A UTP14C UTP15 UTP18 UTP20 UTP23 UTP25 UTP3
UTP4 UTP6 UTRN UVSSA UXT VCAM1 VCL VCP VCX VCX3A VCX3B VHL VIM VMP1 VPS13A VPS13C VPS51 VRK1 WAPL WASF1 WASHC2A WASHC2C WDFY1 WDFY3 WDR12
WDR3 WDR43 WDR46 WDR55 WDR74 WDR75 WDR82 WEE1 WNK1 WRN XNDC1N XPC XPO1 XPO6 XRCC1 XRCC5 XRCC6 XRN2 YY1AP1 ZAR1 ZAR1L ZBED6 ZBTB14 ZBTB33 ZC3H12A
ZC3H14 ZCCHC4 ZCCHC7 ZCCHC8 ZCCHC9 ZEB2 ZFC3H1 ZFP69B ZFP91 ZFX ZFY ZFYVE1 ZMYND8 ZNF146 ZNF16 ZNF175 ZNF202 ZNF207 ZNF276 ZNF300 ZNF346 ZNF354A ZNF367 ZNF397 ZNF432
ZNF506 ZNF554 ZNF593 ZNF622 ZNF641 ZNF655 ZNF692 ZNF771 ZPR1 ZW10 ZZZ3

Gene set: intracellular membraneless organelle
Link: http://amigo.geneontology.org/amigo/term/GO:0043232
